# N-acetylneuraminate metabolic process

Organism: Drosophila melanogaster
Source: Gene Ontology annotations
Aspect: biological process
Evidence codes: IEA electronic annotation

The chemical reactions and pathways involving N-acetylneuraminate, the anion of 5-(acetylamino)-3,5-dideoxy-D-glycero-D-galacto-non-3-ulosonic acid.

Genes annotated directly (1):
- NANS (N-acetylneuraminic acid synthase): involved in, IEA

Further genes annotated to more specific terms (3):
CG17065, Oscillin, CG15771

Identifier: GO:0006054
Synonyms: N-acetylneuraminate metabolism
Parent terms: is a amino sugar metabolic process; is a carboxylic acid metabolic process
Child terms with annotated genes: N-acetylneuraminate catabolic process (2); N-acetylneuraminate biosynthetic process (2)
